# RP11-805J14.5

Organism: Homo sapiens
Source: miEAA, NPInter mature

microRNAs (20):
hsa-miR-136-3p, hsa-miR-146a-3p, hsa-miR-146b-5p, hsa-miR-205-5p, hsa-miR-224-5p, hsa-miR-28-3p, hsa-miR-3167, hsa-miR-361-3p, hsa-miR-362-5p, hsa-miR-425-5p, hsa-miR-452-3p, hsa-miR-4676-3p, hsa-miR-491-3p, hsa-miR-500b-5p, hsa-miR-503-3p, hsa-miR-665, hsa-miR-670-5p, hsa-miR-7153-5p, hsa-miR-876-5p, hsa-miR-892c-3p
